Organism: Homo sapiens
Source: Probes & Drugs

Targets (8):
- EPHX2 (epoxide hydrolase 2): biochemical pActivity 4.43
- MAOB (monoamine oxidase B): cellular pActivity 4.66
- IAP: biochemical pActivity 5.54
- KMT2A (lysine methyltransferase 2A): biochemical pActivity 5.15
- MEN1 (menin 1): biochemical pActivity 5.15
- FUCA1 (alpha-L-fucosidase 1): biochemical pActivity 4.5
- ALDH1A7: biochemical pActivity 5.22
- MAOA (monoamine oxidase A): cellular pActivity 5.75

Compound: ALOE-EMODIN
